microRNA set: chr22 37844272 37847774
Species: Homo sapiens
Database: miEAA, miRBase Cluster precursor

microRNAs (2):
- hsa-mir-659
- hsa-mir-658
